Signature: Leukemia_Haslinger04_126genes
Species: Homo sapiens
Database: GeneSigDB
Description: Table A2f. Genes differentially expressed in B-Cell Chronic Lymphocitic Leukemia Subgroups: +12
Tissue: Leukemia
Study organism: Human
Platform: affy_HG-U95Av2
Source paper: PMID 15459216, TableA2f1

Genes (114):
ABCA5, ADIPOR2, AKT3, ANAPC5, ANKLE2, APOD, ARF3, ARHGDIB, ARPC3, ASMTL, ATP2A1, ATP2B1, ATP5MC2, ATXN2, ATXN7L3B, BCL7A, BLOC1S1, C2CD5, CD300C, CDKN1B, CELSR3, CKAP4, CMC4, CS, CTR9,
DAZAP2, DCTD, DCTN3, DDX11, DGKA, DNM1L, DYRK2, EIF4B, EP400, ERC1, FOXJ2, FUBP1, GAB2, GIT2, GLRX, GOLGA3, GPX7, HECTD4, HIP1R, HRK, HSP90B1, IGSF3, INHA, INPP5F, IRAK3,
JCHAIN, KCNQ1, KDM5A, LBR, LDHB, LTA4H, M6PR, MAN2A2, MAP4K4, MCRS1, MDC1, MLF2, MLXIP, MOXD1, MTMR11, MYF6, NAP1L1, NCKAP1L, NEK3, NR2C1, OGT, OS9, PAN2, PARP2, PFN2,
PIP5K1B, PMF1, PPP1R12A, PTPN11, PTPN7, PWP1, R3HDM2, RAB5B, RAP1B, RASGRF1, RASGRP2, RECQL, RNFT2, RP11-87C12.2, RPL14, RRAGA, SCAF11, SH2B3, SHMT2, SLC2A5, SLC7A7, SMAD3, SNRPF, SRSF9, ST7,
TAOK3, TARBP2, TBC1D9, TCEAL1, TCEAL4, TIMELESS, TMBIM6, TRIO, TSG101, UBE2D2, UBE2N, VCL, WASHC4, ZBTB16
